EPCAM in Cancer Cell Motility and Proliferation
Homo sapiens, Enrichr library Elsevier Pathway Collection

Set type: genes taking part in a curated pathway
Resource: http://www.transgene.ru/disease-pathways/

Genes (36):
ADAM17, APC, AXIN1, BACE1, BSG, CCND1, CCNE1, CD44, CD9, CDH1, CLDN1, CLDN7, CSNK1A1, CSNK2A1, CTNNA1, CTNNB1, DKK1, DKK2, DVL1, DVL2, DVL3, EPCAM, FHL2, GSK3B, KREMEN1,
LEF1, LRP5, LRP6, MYC, NANOG, POU5F1, PSEN2, SOX2, TACSTD2, TNC, TSPAN8
